Gene list: TG(24:0/20:1(11Z)/20:2n6)
Species: Homo sapiens
Database: Harmonizome dataset HMDB Metabolites of Enzymes
Link: http://www.hmdb.ca/metabolites/HMDB47280
Set type: metabolite
Association: protein-metabolite associations by manual literature curation
Measurement: association by literature curation

Genes (34):
- SLC27A1 (solute carrier family 27 member 1)
- CPT1B (carnitine palmitoyltransferase 1B)
- MOGAT1 (monoacylglycerol O-acyltransferase 1)
- CES1 (carboxylesterase 1)
- APOA1 (apolipoprotein A1)
- DGAT1 (diacylglycerol O-acyltransferase 1)
- APOE (apolipoprotein E)
- PLB1 (phospholipase B1)
- PNPLA4 (patatin like domain 4, phospholipase and triacylglycerol lipase)
- LIPC (lipase C, hepatic type)
- APOA4 (apolipoprotein A4)
- MGLL (monoglyceride lipase)
- CPT2 (carnitine palmitoyltransferase 2)
- LIPE (lipase E, hormone sensitive type)
- CPT1A (carnitine palmitoyltransferase 1A)
- MOGAT3 (monoacylglycerol O-acyltransferase 3)
- PNLIP (pancreatic lipase)
- CETP (cholesteryl ester transfer protein)
- P4HB (prolyl 4-hydroxylase subunit beta)
- APOC3 (apolipoprotein C3)
- LIPG (lipase G, endothelial type)
- MOGAT2 (monoacylglycerol O-acyltransferase 2)
- PNPLA3 (patatin like domain 3, 1-acylglycerol-3-phosphate O-acyltransferase)
- PNLIPRP1 (pancreatic lipase related protein 1)
- APOB (apolipoprotein B)
- LIPF (lipase F, gastric type)
- CEL (carboxyl ester lipase)
- PNLIPRP2 (pancreatic lipase related protein 2 (gene/pseudogene))
- LIPA (lipase A, lysosomal acid type)
- MTTP (microsomal triglyceride transfer protein)
- CD36 (CD36 molecule (CD36 blood group))
- DGAT2 (diacylglycerol O-acyltransferase 2)
- APOA5 (apolipoprotein A5)
- LPL (lipoprotein lipase)
